# histone H2B deubiquitinase activity

Organism: Arabidopsis thaliana
Source: Gene Ontology annotations
Aspect: molecular function
Evidence codes: IGI genetic interaction; IMP mutant phenotype

A histone deubiquitinase that cleaves ubiquitin from a histone H2B protein to which it is conjugated.

Genes annotated directly (6):
- AT3G27100 (transcription/mRNA export factor): enables, IMP PMID:29588169
- HUB1 (histone mono-ubiquitination 1): enables, IMP PMID:18849490
- HUB2 (histone mono-ubiquitination 2): enables, IMP PMID:18849490
- UBC1 (ubiquitin carrier protein 1): enables, IGI with UBC2 PMID:18849490
- AT5G58575 (SAGA-associated factor-like protein): enables, IMP PMID:29588169
- UBC2 (ubiquiting-conjugating enzyme 2): enables, IGI with UBC1 PMID:18849490

Identifier: GO:0140936
Parent terms: is a histone deubiquitinase activity
